Transcription factor: RFX5 (regulatory factor X5)
Species: Homo sapiens
Database: ChEA3 tissue library, cervix
Content: genes co-expressed with the factor in samples of this tissue

Co-expressed genes (300):
GPD1L, LTAP1, MRPS27, CLYBL, JTB, PRC1, ASB13, PHGDH, DAP3, YARS1, COQ9, ADGRF5P1, OXCT1, TMEM106C, UNC13B, IMPDH2, RPL14, PDE3A, CMBL, BUD23, HORMAD1, KLHL13, HADH, MAGEA6, MAP7,
CERS2, XPO7, FH, NDUFS2, POC1A, FAHD2B, ASS1, MRPL37, UCK2, TCFL5, CCDC34, MCCC2, GINS2, NAXE, RPL37, PFKM, PBK, RNF182, JAGN1, NBPF6, EIF2B1, EIF3F, PSPHP1, SSRP1, KLHDC3,
NONO, SLC25A23, GATB, BST2, NCAPD3, VPS45, ASB9, CHCHD4, RPL37A, GCSH, TMTC1, AIFM1, ZBED3, PRADC1, ATP5F1B, TYMS, UQCRC1, COX5A, PTPMT1, EIF2AK1, IMPA2, MOCOS, COBL, CS, LSM4,
TIMELESS, JPH1, FOXM1, SKP2, RPA1, ENOX1, MKRN2, EXOC3, PPDPFL, PLA2G4A, TRIP13, CCNE1, HSPA9, DKC1, LANCL1, EEIG2, COPA, GABRA3, RNASEH2A, KCNK1, PRKAG1, RP11-501C14.7, PAICS, SLC25A3, MRPS30,
PARP1, FEN1, SARS1, EIF2D, TMED3, ST3GAL4, ZDHHC3, COPS6, CLPB, SEL1L3, OR2B6, EYA4, ACBD6, C8orf33, SH2D4A, AK2, BZW2, PI4KB, TRAP1, GPC5, NDUFS3, TKT, PIERCE2, CIAO1, POLD2,
CCT3, MT-CO2, SIL1, TFCP2, SMOC1, TARS2, TMEM38A, LARS2, HOXC10, OSBPL10, DROSHA, RP11-577H5.1, KIF15, ERGIC1, ACAT1, PRPS1, HAX1, RPL5, RP11-495P10.9, INTS9, COPZ1, IMMT, ENSA, LYPD8, UNG,
SNRPA, SFXN4, LPCAT1, TMEM183A, BTBD3, PRDX2, PTDSS1, CDYL2, EIF4B, HARS2, HSBP1L1, PGM1, MSL3B, MPP2, RP11-895M11.2, GOT2, WDR77, CUTA, ETFA, SHMT2, ATP5IF1, NPRL2, MCM4, COL25A1, ABLIM1,
APEH, EEF1G, USP39, MIEF1, RTN4IP1, CRTAP, RTL6, PSAT1, SELENBP1, ANKRD29, AIF1L, RPS3, NPR3, NOLC1, IPO9, NIF3L1, PA2G4, KYAT1, NDRG3, PDCD6, ASF1B, ORC1, NUDT5, PRDX6, GUCY1B2,
AC013268.3, SDHA, CKS1B, MYO5BP2, GTF3C2, ME1, CCT7, ABHD14B, ERP29, MTCH2, NME1, ELP2, MT-ND4L, RCCD1, DHRS4L1, SCML2P1, SH3GL2, PXMP2, MDH2, TRIM7, PIH1D1, DNER, MRPL9, PIGS, UBAP2L,
QARS, TMEM97, DHFR, XK, POLR3D, ARIH2, MRPL24, PLEKHA8P1, NABP2, ZWINT, GSR, ATP5MC1, CHRNA9, RP11-163E9.1, MCM3, SNRPA1, MRPS18B, ERAL1, COA4, ARV1, TMEM37, GLE1, UBFD1, WBP1, ERI3,
ZIC5, ZNF691, SCAMP3, PHF10, MCM7, GNAS, FN3KRP, GOT1, VKORC1L1, DNAJC11, GPI, TARS1, UBE2Q1, FBXO4, DDX23, XXYLT1, ATPAF1, EXOSC10, SIGMAR1, AAAS, HAUS4, TIMCC, IGF2BP1, AMBP, DNAJA3,
VEGFD, PMVK, NCAPH, DHRS4L2, HENMT1, CHTOP, DNASE2, TXNL4A, KDELR2, PPM1G, YY1, C1QBP, SPINK4, MAPKAPK3, MYG1, INTS3, RPRD1A, DPPA2, OR1F1, GLP2R, RP5-1022E24.6, HOXC11, SETDB1, ZNF346, LAS1L
